Detection of Chemical Stimulus Involved in Sensory Perception (GO:0050907)
Homo sapiens, Enrichr library GO Biological Process 2026

Set type: genes annotated to a Gene Ontology biological process
Resource: http://www.geneontology.org/

Genes (138):
- ASIC3 (acid sensing ion channel subunit 3)
- CNGB1 (cyclic nucleotide gated channel subunit beta 1)
- GPR148 (G protein-coupled receptor 148)
- LOC112268384 (olfactory receptor 2A1/2A42)
- OR10A2 (olfactory receptor family 10 subfamily A member 2)
- OR10A3 (olfactory receptor family 10 subfamily A member 3)
- OR10A4 (olfactory receptor family 10 subfamily A member 4)
- OR10A5 (olfactory receptor family 10 subfamily A member 5)
- OR10A6 (olfactory receptor family 10 subfamily A member 6 (gene/pseudogene))
- OR10A7 (olfactory receptor family 10 subfamily A member 7)
- OR10AC1 (olfactory receptor family 10 subfamily AC member 1 (gene/pseudogene))
- OR10AD1 (olfactory receptor family 10 subfamily AD member 1)
- OR10AG1 (olfactory receptor family 10 subfamily AG member 1)
- OR10C1 (olfactory receptor family 10 subfamily C member 1)
- OR10D3 (olfactory receptor family 10 subfamily D member 3)
- OR10G2 (olfactory receptor family 10 subfamily G member 2)
- OR10G3 (olfactory receptor family 10 subfamily G member 3)
- OR10G4 (olfactory receptor family 10 subfamily G member 4)
- OR10G6 (olfactory receptor family 10 subfamily G member 6)
- OR10G7 (olfactory receptor family 10 subfamily G member 7)
- OR10G8 (olfactory receptor family 10 subfamily G member 8)
- OR10G9 (olfactory receptor family 10 subfamily G member 9)
- OR10H1 (olfactory receptor family 10 subfamily H member 1)
- OR10H2 (olfactory receptor family 10 subfamily H member 2)
- OR10H3 (olfactory receptor family 10 subfamily H member 3)
- OR10H4 (olfactory receptor family 10 subfamily H member 4)
- OR10H5 (olfactory receptor family 10 subfamily H member 5)
- OR10J1 (olfactory receptor family 10 subfamily J member 1)
- OR10J4 (olfactory receptor family 10 subfamily J member 4 (gene/pseudogene))
- OR10J5 (olfactory receptor family 10 subfamily J member 5)
- OR10K1 (olfactory receptor family 10 subfamily K member 1)
- OR10K2 (olfactory receptor family 10 subfamily K member 2)
- OR10P1 (olfactory receptor family 10 subfamily P member 1)
- OR10R2 (olfactory receptor family 10 subfamily R member 2)
- OR10S1 (olfactory receptor family 10 subfamily S member 1)
- OR10T2 (olfactory receptor family 10 subfamily T member 2)
- OR10Z1 (olfactory receptor family 10 subfamily Z member 1)
- OR12D1 (olfactory receptor family 12 subfamily D member 1 (gene/pseudogene))
- OR12D2 (olfactory receptor family 12 subfamily D member 2)
- OR12D3 (olfactory receptor family 12 subfamily D member 3)
- OR13C2 (olfactory receptor family 13 subfamily C member 2)
- OR13C3 (olfactory receptor family 13 subfamily C member 3)
- OR13C4 (olfactory receptor family 13 subfamily C member 4)
- OR13C5 (olfactory receptor family 13 subfamily C member 5)
- OR13C8 (olfactory receptor family 13 subfamily C member 8)
- OR13C9 (olfactory receptor family 13 subfamily C member 9)
- OR13D1 (olfactory receptor family 13 subfamily D member 1)
- OR13F1 (olfactory receptor family 13 subfamily F member 1)
- OR13G1 (olfactory receptor family 13 subfamily G member 1)
- OR13H1 (olfactory receptor family 13 subfamily H member 1)
- OR13J1 (olfactory receptor family 13 subfamily J member 1)
- OR1K1 (olfactory receptor family 1 subfamily K member 1)
- OR1R1 (olfactory receptor family 1 subfamily R member 1)
- OR2A1 (olfactory receptor family 2 subfamily A member 1)
- OR2A12 (olfactory receptor family 2 subfamily A member 12)
- OR2A14 (olfactory receptor family 2 subfamily A member 14)
- OR2A2 (olfactory receptor family 2 subfamily A member 2)
- OR2A25 (olfactory receptor family 2 subfamily A member 25)
- OR2A4 (olfactory receptor family 2 subfamily A member 4)
- OR2A42 (olfactory receptor family 2 subfamily A member 42)
- OR2A5 (olfactory receptor family 2 subfamily A member 5)
- OR2A7 (olfactory receptor family 2 subfamily A member 7)
- OR2AE1 (olfactory receptor family 2 subfamily AE member 1)
- OR2AG1 (olfactory receptor family 2 subfamily AG member 1)
- OR2AG2 (olfactory receptor family 2 subfamily AG member 2)
- OR2AJ1 (olfactory receptor family 2 subfamily AJ member 1)
- OR2AK2 (olfactory receptor family 2 subfamily AK member 2)
- OR2B11 (olfactory receptor family 2 subfamily B member 11)
- OR2B2 (olfactory receptor family 2 subfamily B member 2)
- OR2B3 (olfactory receptor family 2 subfamily B member 3)
- OR2B6 (olfactory receptor family 2 subfamily B member 6)
- OR2B8 (olfactory receptor family 2 subfamily B member 8 (gene/pseudogene))
- OR2C1 (olfactory receptor family 2 subfamily C member 1)
- OR2C3 (olfactory receptor family 2 subfamily C member 3)
- OR2D2 (olfactory receptor family 2 subfamily D member 2)
- OR2D3 (olfactory receptor family 2 subfamily D member 3)
- OR2F1 (olfactory receptor family 2 subfamily F member 1)
- OR2F2 (olfactory receptor family 2 subfamily F member 2)
- OR2G2 (olfactory receptor family 2 subfamily G member 2)
- OR2G3 (olfactory receptor family 2 subfamily G member 3)
- OR2G6 (olfactory receptor family 2 subfamily G member 6)
- OR2H1 (olfactory receptor family 2 subfamily H member 1)
- OR2H2 (olfactory receptor family 2 subfamily H member 2)
- OR2I1 (olfactory receptor family 2 subfamily I member 1 (gene/pseudogene))
- OR2J1 (olfactory receptor family 2 subfamily J member 1)
- OR2J2 (olfactory receptor family 2 subfamily J member 2)
- OR2J3 (olfactory receptor family 2 subfamily J member 3)
- OR2K2 (olfactory receptor family 2 subfamily K member 2)
- OR2L13 (olfactory receptor family 2 subfamily L member 13)
- OR2L2 (olfactory receptor family 2 subfamily L member 2)
- OR2L3 (olfactory receptor family 2 subfamily L member 3)
- OR2L5 (olfactory receptor family 2 subfamily L member 5)
- OR2L8 (olfactory receptor family 2 subfamily L member 8)
- OR2M2 (olfactory receptor family 2 subfamily M member 2)
- OR2M3 (olfactory receptor family 2 subfamily M member 3)
- OR2M4 (olfactory receptor family 2 subfamily M member 4)
- OR2M5 (olfactory receptor family 2 subfamily M member 5)
- OR2M7 (olfactory receptor family 2 subfamily M member 7)
- OR2S2 (olfactory receptor family 2 subfamily S member 2)
- OR2T1 (olfactory receptor family 2 subfamily T member 1)
- OR2T10 (olfactory receptor family 2 subfamily T member 10)
- OR2T11 (olfactory receptor family 2 subfamily T member 11)
- OR2T12 (olfactory receptor family 2 subfamily T member 12)
- OR2T2 (olfactory receptor family 2 subfamily T member 2)
- OR2T27 (olfactory receptor family 2 subfamily T member 27)
- OR2T29 (olfactory receptor family 2 subfamily T member 29)
- OR2T3 (olfactory receptor family 2 subfamily T member 3)
- OR2T33 (olfactory receptor family 2 subfamily T member 33)
- OR2T34 (olfactory receptor family 2 subfamily T member 34)
- OR2T35 (olfactory receptor family 2 subfamily T member 35 (gene/pseudogene))
- OR2T4 (olfactory receptor family 2 subfamily T member 4)
- OR2T5 (olfactory receptor family 2 subfamily T member 5)
- OR2T6 (olfactory receptor family 2 subfamily T member 6)
- OR2T7 (olfactory receptor family 2 subfamily T member 7 (gene/pseudogene))
- OR2T8 (olfactory receptor family 2 subfamily T member 8)
- OR2V1 (olfactory receptor family 2 subfamily V member 1)
- OR2V2 (olfactory receptor family 2 subfamily V member 2)
- OR2W1 (olfactory receptor family 2 subfamily W member 1)
- OR2W3 (olfactory receptor family 2 subfamily W member 3)
- OR2Y1 (olfactory receptor family 2 subfamily Y member 1)
- OR2Z1 (olfactory receptor family 2 subfamily Z member 1)
- OR4E1 (olfactory receptor family 4 subfamily E member 1)
- OR4E2 (olfactory receptor family 4 subfamily E member 2)
- OR5AN1 (olfactory receptor family 5 subfamily AN member 1)
- OR5V1 (olfactory receptor family 5 subfamily V member 1)
- OR6A2 (olfactory receptor family 6 subfamily A member 2)
- OR6B1 (olfactory receptor family 6 subfamily B member 1)
- OR6K2 (olfactory receptor family 6 subfamily K member 2)
- OR6K3 (olfactory receptor family 6 subfamily K member 3)
- OR6K6 (olfactory receptor family 6 subfamily K member 6)
- OR6N1 (olfactory receptor family 6 subfamily N member 1)
- OR6N2 (olfactory receptor family 6 subfamily N member 2)
- OR6P1 (olfactory receptor family 6 subfamily P member 1)
- OR6Q1 (olfactory receptor family 6 subfamily Q member 1)
- OR6Y1 (olfactory receptor family 6 subfamily Y member 1)
- PKD2L1 (polycystin 2 like 1, transient receptor potential cation channel)
- SLC24A4 (solute carrier family 24 member 4)
- TRPA1 (transient receptor potential cation channel subfamily A member 1)
